GOBP_NEGATIVE_REGULATION_OF_MUSCLE_TISSUE_DEVELOPMENT
Homo sapiens, MSigDB 2026.2.Hs, GO biological process

negative regulation of muscle tissue development

Exact source: GO:1901862

Members (9):
BMP4, FGF3, FGF8, IGFBP5, SIRT2, SOX15, TGFB1, TWIST1, USP19
